# Abnormal Vertebral Spinous Process Morphology MP:0004601

Organism: Mus musculus
Source: Enrichr library MGI Mammalian Phenotype Level 4 2024
Set type: genes associated with a phenotype
Resource: http://www.informatics.jax.org/

Genes (12):
- Bmp4 (bone morphogenetic protein 4)
- Bmp5 (bone morphogenetic protein 5)
- Cdx1 (caudal type homeobox 1)
- Col12a1 (collagen, type XII, alpha 1)
- Grhl3 (grainyhead like transcription factor 3)
- Hgs (HGF-regulated tyrosine kinase substrate)
- Mdfi (MyoD family inhibitor)
- Pip4k2b (phosphatidylinositol-5-phosphate 4-kinase, type II, beta)
- Rarg (retinoic acid receptor, gamma)
- Rpl38 (ribosomal protein L38)
- Spry2 (sprouty RTK signaling antagonist 2)
- Twsg1 (twisted gastrulation BMP signaling modulator 1)
